Pathway: UTP and CTP de novo biosynthesis
Species: Saccharomyces cerevisiae
Database: YeastCyc, ConsensusPathDB

Genes (4):
- URA7 (CTP synthase URA7)
- URA6 (bifunctional uridylate/adenylate kinase)
- YNK1 (nucleoside diphosphate kinase)
- URA8 (CTP synthase URA8)
